cellular biogenic amine catabolic process
Homo sapiens, Harmonizome dataset GO Biological Process Annotations 2015

The chemical reactions and pathways occurring at the level of individual cells resulting in the breakdown of biogenic amines, any of a group of naturally occurring, biologically active amines, such as norepinephrine, histamine, and serotonin, many of which act as neurotransmitters. (Gene Ontology, GO_0042402)

Link: http://amigo.geneontology.org/amigo/term/GO:0042402
Set type: biological process

Genes (16):
AADAT, ACMSD, AFMID, DHPS, HAAO, IDO1, IDO2, KMO, KYAT1, KYAT3, KYNU, PAOX, SAT1, SAT2, SMOX, TDO2
